Organism: Rattus norvegicus
Source: Gene Ontology annotations
Aspect: biological process
Evidence codes: IDA direct assay; ISO sequence orthology

Genes annotated directly (2):
- Otud5 (OTU deubiquitinase 5): acts upstream of or within, ISO
- Ephb2 (Eph receptor B2): involved in, IDA PMID:33722292

Shown not to apply (1):
- Lgals5 (galectin 5): involved in, ISO

Further genes annotated to more specific terms (36):
- Arid5a (AT-rich interaction domain 5A)
- Ascl2 (achaete-scute family bHLH transcription factor 2)
- Brd2 (bromodomain containing 2)
- Brd4 (bromodomain containing 4)
- Card9 (caspase recruitment domain family, member 9)
- Cd69 (Cd69 molecule)
- Clec4a (C-type lectin domain family 4, member A)
- Clec7a (C-type lectin domain containing 7A)
- Ep300 (EP300 lysine acetyltransferase)
- Foxp3 (forkhead box P3)
- Il12b (interleukin 12B)
- Il2 (interleukin 2)
- Il23a (interleukin 23 subunit alpha)
- Il27ra (interleukin 27 receptor subunit alpha)
- Il4 (interleukin 4)
- Jak3 (Janus kinase 3)
- Lgals1 (galectin 1)
- Loxl3 (lysyl oxidase-like 3)
- Malt1 (MALT1 paracaspase)
- Mir301a (microRNA 301a)
- Mir326 (microRNA 326)
- Nfkbid (NFKB inhibitor delta)
- Nfkbiz (NFKB inhibitor zeta)
- Nlrp10 (NLR family, pyrin domain containing 10)
- Nlrp3 (NLR family, pyrin domain containing 3)
- Opa1 (OPA1, mitochondrial dynamin like GTPase)
- Pf4 (platelet factor 4)
- Prkcq (protein kinase C, theta)
- Rc3h1 (ring finger and CCCH-type domains 1)
- Rc3h2 (ring finger and CCCH-type domains 2)
- Smad7 (SMAD family member 7)
- Stat5a (signal transducer and activator of transcription 5A)
- Tbx21 (T-box transcription factor 21)
- Tnfsf18 (TNF superfamily member 18)
- Zbtb7b (zinc finger and BTB domain containing 7B)
- Zc3h12a (zinc finger CCCH type containing 12A)

GO term: regulation of T-helper 17 type immune response
Any process that modulates the frequency, rate or extent of T-helper 17 type immune response.
Identifier: GO:2000316
Synonyms: regulation of Th17 immune response
Parent terms: is a regulation of adaptive immune response based on somatic recombination of immune receptors built from immunoglobulin superfamily domains
Regulates: regulates T-helper 17 type immune response
Child terms with annotated genes: negative regulation of T-helper 17 type immune response (18); positive regulation of T-helper 17 type immune response (18); regulation of T-helper 17 cell differentiation (28)
